GO term: positive regulation of plasminogen activation
Species: Xenopus tropicalis
Database: Gene Ontology annotations
Description: Any process that increases the rate, frequency or extent of plasminogen activation. Plasminogen activation is the process in which plasminogen is processed to plasmin.
Identifier: GO:0010756
Parent terms: is a regulation of plasminogen activation; is a positive regulation of protein processing
Regulates: positively regulates plasminogen activation
Aspect: biological process
Evidence codes: IBA biological aspect of ancestor; IEA electronic annotation

Genes annotated directly (2):
- anxa2 (annexin A2): involved in, IBA
- plgrkt (plasminogen receptor, C-terminal lysine transmembrane protein): acts upstream of or within, IEA
